nucleotidase activity
Homo sapiens, Harmonizome dataset GO Molecular Function Annotations 2023

Catalysis of the reaction: a nucleotide + H2O = a nucleoside + phosphate. (Gene Ontology, GO_0008252)

Link: http://amigo.geneontology.org/amigo/term/GO:0008252
Set type: molecular function
Association: gene-molecular function associations from curated gene annotations
Measurement: association by literature curation

Genes (15):
- ACP3 (acid phosphatase 3)
- BPNT1 (3'(2'), 5'-bisphosphate nucleotidase 1)
- BPNT2 (3'(2'), 5'-bisphosphate nucleotidase 2)
- NT5C (5', 3'-nucleotidase, cytosolic)
- NT5C1A (5'-nucleotidase, cytosolic IA)
- NT5C1B (5'-nucleotidase, cytosolic IB)
- NT5C2 (5'-nucleotidase, cytosolic II)
- NT5C3A (5'-nucleotidase, cytosolic IIIA)
- NT5C3B (5'-nucleotidase, cytosolic IIIB)
- NT5DC1 (5'-nucleotidase domain containing 1)
- NT5DC2 (5'-nucleotidase domain containing 2)
- NT5DC3 (5'-nucleotidase domain containing 3)
- NT5DC4 (5'-nucleotidase domain containing 4)
- NT5E (5'-nucleotidase ecto)
- NT5M (5',3'-nucleotidase, mitochondrial)
